# exanthem

Organism: Danio rerio
Source: Alliance of Genome Resources disease annotations
Evidence codes: IEA electronic annotation

A skin disease that is characterized by a rash that results from a variety of causes including bacteria, viruses, toxins, drugs and autoimmune disorders.

Associated genes (6):
- ccl20a.4 (C-C motif chemokine ligand 20a, duplicate 4): marker via orthology, IEA based on CCL20 (Hsa)
- ccl20a.3 (C-C motif chemokine ligand 20a, duplicate 3): marker via orthology, IEA based on CCL20 (Hsa)
- ccr6b (C-C motif chemokine receptor 6b): marker via orthology, IEA based on CCR6 (Hsa)
- ccl20b (C-C motif chemokine ligand 20b): marker via orthology, IEA based on CCL20 (Hsa)
- ccl20l (C-C motif chemokine ligand 20-like): marker via orthology, IEA based on CCL20 (Hsa)
- ccr6a (C-C motif chemokine receptor 6a): marker via orthology, IEA based on CCR6 (Hsa)

Further genes annotated to more specific terms (1):
cdkn2

Identifier: DOID:0050486
Synonyms: exanthema; rash; skin rash
Parent terms: is a skin disease
Child terms with annotated genes: viral exanthem (1)
